Organism: Homo sapiens
Source: HGNC gene groups

Members (2):
- MIR551A
- MIR551B

Gene group: MicroRNA MIR551 family (MIR551)
References: PMID:26094040.
Identifier: HGNC group 1765
Parent terms: subgroup of MicroRNAs (MIR)
